T98G
Homo sapiens, Harmonizome dataset DepMap CRISPR Gene Dependency

Human, Caucasian, glioblastoma cell line. (Experimental Factor Ontology, EFO_0002085)

Link: https://depmap.org/portal/cell_line/ACH-000571
Set type: cell line
Association: gene-cell line associations by sensitivity of cell line to gene knockdown
Measurement: relative cell proliferation

Genes (408):
FOXF1, ETFDH, PDGFRB, ZNFX1, RGS9, BCKDHA, GPT2, TMEM100, PPP1R42, BST2, PLK5, KRTAP6-2, DBT, TTC8, WWP1, ZFHX3, INPP5K, NTN4, ANKK1, SDCCAG8, RGS16, ZNF589, PPP2R2B, LAMC1, NR2F1,
ZYG11A, CHRNA3, ETFA, OR2D3, CFAP77, SHISA9, ATP1B4, EIF2AK4, CYP4F2, KIF15, TBX3, MAMSTR, NYAP2, MTHFSD, CFAP157, DRD3, RNASEL, TBC1D24, CLIP4, CA13, LPAR3, LMO4, ACADSB, RUNX2, ABI2,
CYP4A22, SIX5, SLA, PRSS58, SLC8A1, FGA, MARCHF2, TEX12, GSK3B, CFAP206, KLHL13, KRTAP16-1, EEA1, ATG7, TSC1, RERGL, PDE4B, HINT3, UEVLD, PRR11, PRAMEF2, NCF1, PSG11, IL1RAPL2, ZIM2,
TSPAN4, F10, ZDHHC1, GLP2R, DMRTA1, FAM24B, DAPK1, GLIPR1, GLDN, ANKRD13C, CLPSL2, SLC39A11, PDE9A, OR6S1, STX8, OR2V1, NTMT2, MATN4, HSD17B3, DCK, TSHZ2, PPM1K, PRTG, TIGD4, GPNMB,
ASNS, OR10A7, RAD51AP2, LAMA4, MORC3, ADAD1, WIPI2, TMEM51, CALML4, OR2T4, GP2, CAPN14, TMC6, SERPINB1, WDFY3, B4GALT2, SNN, DPP8, EFEMP1, CYP39A1, RNF14, ILRUN, SLC25A48, STX1A, QTGAL,
TMEM176A, PCDHA1, AKAP6, NCKAP5L, PIRT, CCNI2, ZDHHC11, CHST5, OPTC, ATAD1, DEDD, HIPK4, KCNC2, ZNF823, FSD1, CDK20, CD300LB, AZGP1, USF3, DRC11, CPXM2, DNTT, FGFR1, IGFL3, LIPF,
SIL1, MEIOB, DIPK1C, OR2K2, GUCA1B, CELSR1, MARF1, HOOK1, ERO1A, CSN3, ATG14, PLAA, TMPPE, GXYLT2, RGL1, PPIAL4G, GLUL, CCDC7, RASSF7, SMPX, WDR27, OR10T2, C20orf96, TRIO, MUSK,
C3orf22, KLHL33, TSC2, LRFN5, TRIM47, RNASE11, CBFB, TRH, OR5F1, SLC27A1, IL1RAP, DENND2A, SERPINA12, NR2C1, RASL11A, KIF1C, LMO7, ZNF106, CC2D2B, SGIP1, ARHGAP19, NLGN2, MCOLN3, METTL9, HDAC9,
PRKCB, KRTAP3-2, TMEM25, FHL5, GOT2, SCAND3, RNF151, CARD14, TBC1D25, RAB4A, IFI44L, ZNF354B, MSRB1, TBK1, NAALADL2, SATL1, HIVEP1, PC, MR1, NOS1, RASSF1, SOCS3, TXNDC8, LRRC40, OR6V1,
POGLUT3, BIRC7, ACBD3, SEMA5A, SLC25A42, LASP1, STK16, BPGM, ARHGEF2, TAFA1, PLSCR5, MPZ, GJC1, IRX1, NEUROG1, INHBB, EPHX4, PIWIL1, CMBL, C2orf69, ZNF549, VWF, AP5M1, COL12A1, ST7L,
GABRB3, WDFY1, DYSF, OLFML2B, FGF18, FGF3, C19orf25, HDLBP, UFSP2, PHTF1, TAF4B, SHOX2, NOTCH4, TTLL12, MTTP, MMUT, EVC, FOXE3, BCKDHB, CCDC178, SLC39A3, CIMIP1, ALDH1L2, ST8SIA2, DNAJA4,
CA14, LTC4S, IL2, PSORS1C2, KRTAP29-1, QKI, HLCS, PROP1, ITGB8, CLCN1, OR10Z1, RRH, CNOT6L, TEX14, OR10AG1, LPAR1, MFNG, JPT2, NUDT14, DOCK5, ARID5B, GLRA1, RTN1, MYF6, PSME3IP1,
ZFP36L1, ELAPOR1, SENP2, VEZF1, MCEE, RSPO4, RILPL1, WDR35, FOXL2, SEMG1, GAS2, HMGCLL1, VRK2, BCL2L15, OR6C74, ADRB1, LIAT1, ZNF438, FZD3, QNG1, GRM6, TENT5B, SPPL2A, GSDMD, ERVFRD-1,
HPGDS, RPL3L, TEK, PMS2, FSHB, ATF3, LRRC63, SULT6B1, DEFB127, CFP, EFHB, WFDC6, LILRB1, GGNBP2, SOST, ICA1, RIN1, POC1A, PNLIPRP1, SORBS2, DIRAS3, OPALIN, NCOR1, C16orf96, PTRH2,
GLO1, UBE3C, AGTPBP1, CTAGE1, OR4A16, SCP2, RAPGEF3, FBXO30, FFAR2, LRRC42, CYB5D1, OR2A14, BIK, KRT33A, TMOD2, ING2, ARMH3, SLC13A5, OR5M3, MT1A, CCNB1IP1, FBXO42, BLOC1S3, SLC6A9, UFC1,
POLB, RBM20, PLCE1, PLEKHA6, CUTA, VCF2, ACMSD, GNAO1, GCN1, TESK2, DYNLT4, RIC3, SP8, C19orf44, ZNF404, DLGAP2, SYTL5, MIPOL1, DCP1B, ASB17, CYFIP1, CEP55, ZNF251, POU4F1, SYT14,
KRTAP1-5, MPC2, PANX2, C3orf38, C1QL4, RAB2B, TIPARP, TEKT1
